non-hodgkin lymphoma
Homo sapiens, Harmonizome dataset GWASdb SNP-Phenotype Associations

A lymphoma that is characterized as any kind of lymphoma except Hodgkin's lymphoma. (Human Disease Ontology, DOID_0060060)

Link: http://jjwanglab.org/gwasdb/gwasdb2/gwasdb2/go_trait/HP:0012539
Set type: phenotype
Association: gene-phenotype associations by manual GWAS curation
Measurement: genetic association by data aggregation from genome-wide association and other genetic association studies

Genes (16):
- CDC42BPB (CDC42 binding protein kinase beta)
- POLR1D (RNA polymerase I and III subunit D)
- RAD1 (RAD1 checkpoint DNA exonuclease)
- BAIAP2 (BAR/IMD domain containing adaptor protein 2)
- FRY (FRY microtubule binding protein)
- JMJD4 (jumonji domain containing 4)
- GNA14 (G protein subunit alpha 14)
- KSR2 (kinase suppressor of ras 2)
- THSD4 (thrombospondin type 1 domain containing 4)
- MAGI2 (membrane associated guanylate kinase, WW and PDZ domain containing 2)
- OSBPL8 (oxysterol binding protein like 8)
- TMEM132D (transmembrane protein 132D)
- CDH13 (cadherin 13)
- SLC22A1 (solute carrier family 22 member 1)
- RFX2 (regulatory factor X2)
- POP4 (POP4 ribonuclease P/MRP subunit)
